activation of protein kinase activity
Gallus gallus, Gene Ontology annotations

Any process that initiates the activity of an inactive protein kinase.

Identifier: GO:0032147
Parent terms: is a positive regulation of protein kinase activity
Child terms with annotated genes: activation of Janus kinase activity (1)
Aspect: biological process
Evidence codes: ISA sequence alignment; ISS sequence or structural similarity

Genes annotated directly (3):
- STK11 (serine/threonine kinase 11): involved in, ISS PMID:15731909
- TGFB2 (transforming growth factor beta 2): involved in, ISA PMID:10401723
- STRADA (STE20-related kinase adaptor alpha): involved in, ISS

Further genes annotated to more specific terms (1):
- JAK2 (Janus kinase 2)
